Organism: Mus musculus
Source: Enrichr library WikiPathways 2016
Set type: genes taking part in a curated pathway
Resource: http://www.wikipathways.org/index.php/Download_Pathways

Genes (68):
- Plin1 (perilipin 1)
- Pltp (phospholipid transfer protein)
- Cpt1c (carnitine palmitoyltransferase 1c)
- Pck1 (phosphoenolpyruvate carboxykinase 1, cytosolic)
- Acox3 (acyl-Coenzyme A oxidase 3, pristanoyl)
- Nr1h3 (nuclear receptor subfamily 1, group H, member 3)
- Fabp3 (fatty acid binding protein 3, muscle and heart)
- Hmgcs2 (3-hydroxy-3-methylglutaryl-Coenzyme A synthase 2)
- Lpl (lipoprotein lipase)
- Mmp13 (matrix metallopeptidase 13)
- Apoa2 (apolipoprotein A-II)
- Ehhadh (enoyl-Coenzyme A, hydratase/3-hydroxyacyl Coenzyme A dehydrogenase)
- Acsl6 (acyl-CoA synthetase long-chain family member 6)
- Cyp27a1 (cytochrome P450, family 27, subfamily a, polypeptide 1)
- Sorbs1 (sorbin and SH3 domain containing 1)
- Ilk (integrin linked kinase)
- Rxrb (retinoid X receptor beta)
- Fabp2 (fatty acid binding protein 2, intestinal)
- Ppard (peroxisome proliferator activator receptor delta)
- Rxra (retinoid X receptor alpha)
- Fabp4 (fatty acid binding protein 4, adipocyte)
- Fabp1 (fatty acid binding protein 1, liver)
- Acsl3 (acyl-CoA synthetase long-chain family member 3)
- Pck2 (phosphoenolpyruvate carboxykinase 2 (mitochondrial))
- Acsbg1 (acyl-CoA synthetase bubblegum family member 1)
- Cpt2 (carnitine palmitoyltransferase 2)
- Gk2 (glycerol kinase 2)
- Cpt1b (carnitine palmitoyltransferase 1b, muscle)
- Acox1 (acyl-Coenzyme A oxidase 1, palmitoyl)
- Adipoq (adiponectin, C1Q and collagen domain containing)
- Acsl1 (acyl-CoA synthetase long-chain family member 1)
- CYP4A22
- Acadl (acyl-Coenzyme A dehydrogenase, long-chain)
- Fabp5 (fatty acid binding protein 5, epidermal)
- Cd36 (CD36 molecule)
- Dbi (diazepam binding inhibitor)
- Ubc (ubiquitin C)
- Slc27a6 (solute carrier family 27 (fatty acid transporter), member 6)
- Acsl5 (acyl-CoA synthetase long-chain family member 5)
- Slc27a2 (solute carrier family 27 (fatty acid transporter), member 2)
- CYP4A11
- Acsl4 (acyl-CoA synthetase long-chain family member 4)
- Me1 (malic enzyme 1, NADP(+)-dependent, cytosolic)
- Acadm (acyl-Coenzyme A dehydrogenase, medium chain)
- Scd1 (stearoyl-Coenzyme A desaturase 1)
- Rxrg (retinoid X receptor gamma)
- Aqp7 (aquaporin 7)
- Slc27a1 (solute carrier family 27 (fatty acid transporter), member 1)
- Acox2 (acyl-Coenzyme A oxidase 2, branched chain)
- Pparg (peroxisome proliferator activated receptor gamma)
- Pdpk1 (3-phosphoinositide dependent protein kinase 1)
- Ppara (peroxisome proliferator activated receptor alpha)
- Apoa5 (apolipoprotein A-V)
- Scp2 (sterol carrier protein 2, liver)
- Cyp7a1 (cytochrome P450, family 7, subfamily a, polypeptide 1)
- Angptl4 (angiopoietin-like 4)
- Olr1 (oxidized low density lipoprotein (lectin-like) receptor 1)
- Cyp8b1 (cytochrome P450, family 8, subfamily b, polypeptide 1)
- Apoa1 (apolipoprotein A-I)
- Slc27a4 (solute carrier family 27 (fatty acid transporter), member 4)
- Ucp1 (uncoupling protein 1 (mitochondrial, proton carrier))
- Fabp7 (fatty acid binding protein 7, brain)
- Cpt1a (carnitine palmitoyltransferase 1a, liver)
- Acsbg2 (acyl-CoA synthetase bubblegum family member 2)
- Acaa1a (acetyl-Coenzyme A acyltransferase 1A)
- Fads2 (fatty acid desaturase 2)
- Fabp6 (fatty acid binding protein 6)
- Slc27a5 (solute carrier family 27 (fatty acid transporter), member 5)

Gene list: PPAR signaling pathway Mus musculus WP2316
